microRNA set: very-low-density lipoprotein particle receptor activity (GO:0030229)
Species: Mus musculus
Database: miEAA, GO Annotations indirect mature

microRNAs (17):
- mmu-miR-140-5p
- mmu-miR-149-5p
- mmu-miR-181a-5p
- mmu-miR-1941-5p
- mmu-miR-19b-3p
- mmu-miR-223-3p
- mmu-miR-297a-5p
- mmu-miR-301b-3p
- mmu-miR-3067-5p
- mmu-miR-3090-3p
- mmu-miR-30e-5p
- mmu-miR-342-3p
- mmu-miR-345-3p
- mmu-miR-365-3p
- mmu-miR-377-3p
- mmu-miR-590-3p
- mmu-miR-876-3p
